Ranodon sibiricus: curated Gene Ontology annotations
Source: UniProt-GOA
Evidence codes: ISS sequence or structural similarity

mitochondrial inner membrane (cellular component, GO:0005743)
- mt-cyb (Cytochrome b): located in, ISS
